# microvillus assembly (GO:0030033)

Organism: Homo sapiens
Source: miEAA, GO Annotations indirect mature

microRNAs (446):
hsa-miR-6780a-5p hsa-miR-4775 hsa-miR-378h hsa-miR-8055 hsa-miR-6845-3p hsa-miR-28-5p hsa-miR-4665-5p hsa-miR-3659 hsa-miR-1268a hsa-miR-609 hsa-miR-216a-3p hsa-miR-6750-5p hsa-miR-548h-3p hsa-miR-5693 hsa-miR-30b-5p hsa-miR-6771-3p hsa-miR-4638-3p hsa-miR-1292-3p hsa-miR-3646 hsa-miR-4471 hsa-miR-6776-5p hsa-miR-200c-3p hsa-miR-412-3p hsa-miR-4735-3p hsa-miR-4745-3p
hsa-miR-3689c hsa-miR-3689a-3p hsa-miR-532-3p hsa-miR-20a-5p hsa-miR-4257 hsa-miR-548e-3p hsa-miR-128-3p hsa-miR-615-3p hsa-miR-25-3p hsa-miR-31-5p hsa-miR-6799-5p hsa-miR-6774-5p hsa-miR-887-5p hsa-miR-4667-3p hsa-miR-100-3p hsa-miR-181b-5p hsa-miR-6751-5p hsa-miR-374b-5p hsa-miR-181b-3p hsa-miR-3170 hsa-miR-3121-3p hsa-miR-6129 hsa-miR-4720-5p hsa-miR-149-5p hsa-miR-6865-3p
hsa-miR-494-3p hsa-miR-4685-3p hsa-miR-4799-5p hsa-miR-582-5p hsa-miR-653-3p hsa-miR-574-5p hsa-miR-4796-3p hsa-miR-302d-3p hsa-miR-4265 hsa-miR-6739-5p hsa-miR-548bb-3p hsa-miR-520b-3p hsa-miR-150-5p hsa-miR-139-5p hsa-miR-181b-2-3p hsa-miR-324-5p hsa-miR-1247-3p hsa-miR-1291 hsa-miR-4668-5p hsa-miR-3185 hsa-miR-1257 hsa-miR-302b-3p hsa-miR-671-5p hsa-miR-520a-3p hsa-miR-4789-3p
hsa-miR-130b-5p hsa-miR-625-5p hsa-miR-424-5p hsa-miR-548az-3p hsa-miR-4529-5p hsa-miR-6732-3p hsa-miR-4469 hsa-miR-422a hsa-miR-4728-5p hsa-miR-300 hsa-miR-5196-5p hsa-miR-6733-5p hsa-miR-6778-3p hsa-miR-6715a-3p hsa-miR-8062 hsa-miR-208a-5p hsa-miR-6803-5p hsa-miR-3620-3p hsa-miR-5010-5p hsa-miR-15b-5p hsa-miR-633 hsa-miR-5687 hsa-miR-337-3p hsa-miR-455-3p hsa-miR-4671-3p
hsa-miR-4722-5p hsa-miR-496 hsa-miR-548ar-3p hsa-miR-6775-3p hsa-miR-665 hsa-miR-100-5p hsa-miR-4684-5p hsa-miR-181d-5p hsa-miR-4713-5p hsa-miR-26b-5p hsa-miR-323a-3p hsa-miR-340-3p hsa-miR-143-5p hsa-miR-6086 hsa-miR-93-5p hsa-miR-10b-5p hsa-miR-184 hsa-miR-7109-5p hsa-miR-3689b-3p hsa-miR-3660 hsa-miR-3179 hsa-miR-642b-5p hsa-miR-4486 hsa-miR-6719-3p hsa-miR-1273h-5p
hsa-miR-548aa hsa-miR-106a-5p hsa-miR-423-5p hsa-miR-6783-5p hsa-miR-6788-5p hsa-miR-6837-3p hsa-miR-510-3p hsa-miR-381-3p hsa-miR-4726-5p hsa-miR-6816-5p hsa-miR-1538 hsa-miR-3662 hsa-miR-4766-5p hsa-miR-6855-5p hsa-miR-4510 hsa-miR-3677-5p hsa-miR-6127 hsa-miR-548c-3p hsa-miR-4284 hsa-miR-181a-5p hsa-miR-1321 hsa-miR-450a-2-3p hsa-miR-3942-3p hsa-miR-5003-3p hsa-miR-4473
hsa-miR-8081 hsa-miR-3190-5p hsa-miR-3187-3p hsa-miR-6508-5p hsa-miR-629-3p hsa-miR-1910-3p hsa-miR-4260 hsa-miR-548d-3p hsa-miR-4526 hsa-miR-3202 hsa-miR-193b-5p hsa-miR-379-3p hsa-miR-4294 hsa-miR-328-3p hsa-miR-6740-5p hsa-miR-490-3p hsa-miR-5590-3p hsa-miR-761 hsa-miR-4420 hsa-miR-3180 hsa-miR-1-3p hsa-miR-20b-5p hsa-miR-6883-5p hsa-miR-1243 hsa-miR-6881-3p
hsa-miR-30c-2-3p hsa-miR-186-5p hsa-miR-922 hsa-miR-708-3p hsa-miR-651-3p hsa-miR-6748-5p hsa-miR-362-3p hsa-miR-194-3p hsa-miR-6130 hsa-miR-4756-5p hsa-miR-1268b hsa-miR-15b-3p hsa-miR-10a-3p hsa-miR-4731-5p hsa-miR-411-3p hsa-miR-6508-3p hsa-miR-1275 hsa-miR-339-5p hsa-miR-4733-5p hsa-miR-4739 hsa-miR-5692c hsa-miR-3173-5p hsa-miR-6856-3p hsa-miR-767-3p hsa-miR-10a-5p
hsa-miR-92a-3p hsa-miR-3613-3p hsa-miR-17-5p hsa-miR-378i hsa-miR-875-3p hsa-miR-580-3p hsa-miR-497-5p hsa-miR-369-3p hsa-miR-6849-3p hsa-miR-3622b-5p hsa-miR-7851-3p hsa-miR-5190 hsa-miR-4435 hsa-miR-4441 hsa-miR-551b-5p hsa-miR-372-3p hsa-miR-374a-5p hsa-miR-22-3p hsa-miR-4495 hsa-miR-6736-3p hsa-miR-940 hsa-miR-4689 hsa-miR-18a-5p hsa-miR-548ac hsa-miR-519c-3p
hsa-miR-302f hsa-miR-589-3p hsa-miR-3692-3p hsa-miR-378b hsa-miR-4649-3p hsa-miR-4798-5p hsa-miR-6802-3p hsa-miR-3619-5p hsa-miR-6133 hsa-miR-6754-3p hsa-miR-3184-5p hsa-miR-8084 hsa-miR-204-5p hsa-miR-3153 hsa-miR-8067 hsa-miR-548a-3p hsa-miR-4276 hsa-miR-377-5p hsa-miR-520d-3p hsa-miR-520g-3p hsa-miR-1277-5p hsa-miR-4267 hsa-miR-4761-5p hsa-miR-6858-5p hsa-miR-18b-5p
hsa-miR-4322 hsa-miR-526b-3p hsa-miR-513a-5p hsa-miR-519b-3p hsa-miR-4700-3p hsa-miR-1225-3p hsa-let-7e-5p hsa-miR-144-3p hsa-miR-4640-5p hsa-miR-1272 hsa-miR-34a-5p hsa-miR-512-3p hsa-miR-4485-3p hsa-miR-3160-5p hsa-miR-606 hsa-miR-149-3p hsa-miR-877-3p hsa-miR-203a-3p hsa-miR-2116-3p hsa-miR-4784 hsa-miR-101-3p hsa-miR-603 hsa-miR-208b-5p hsa-miR-429 hsa-miR-526b-5p
hsa-miR-942-5p hsa-miR-30a-5p hsa-miR-590-3p hsa-miR-4768-3p hsa-miR-548z hsa-miR-106b-5p hsa-miR-4762-3p hsa-miR-518f-3p hsa-miR-6787-3p hsa-miR-200a-3p hsa-miR-214-3p hsa-miR-186-3p hsa-miR-4779 hsa-miR-21-5p hsa-miR-518b hsa-miR-4686 hsa-miR-6797-5p hsa-miR-15a-5p hsa-miR-519d-3p hsa-miR-3978 hsa-miR-4496 hsa-miR-766-3p hsa-miR-4519 hsa-miR-378e hsa-miR-5000-5p
hsa-miR-7856-5p hsa-miR-6516-5p hsa-miR-6840-3p hsa-miR-4698 hsa-miR-6499-3p hsa-miR-6883-3p hsa-miR-1252-3p hsa-miR-487b-3p hsa-miR-373-3p hsa-miR-205-5p hsa-miR-6779-5p hsa-miR-302a-3p hsa-miR-4525 hsa-miR-1249-5p hsa-miR-378c hsa-miR-6869-5p hsa-miR-6790-5p hsa-miR-3681-3p hsa-miR-30d-5p hsa-miR-141-3p hsa-miR-4291 hsa-miR-3609 hsa-miR-635 hsa-miR-1180-3p hsa-miR-130b-3p
hsa-miR-6799-3p hsa-miR-659-3p hsa-miR-5589-5p hsa-miR-337-5p hsa-miR-4270 hsa-miR-3654 hsa-miR-18b-3p hsa-miR-329-3p hsa-miR-5007-5p hsa-miR-4455 hsa-miR-378d hsa-miR-5692b hsa-miR-219b-3p hsa-miR-4470 hsa-miR-519a-3p hsa-miR-183-5p hsa-miR-4296 hsa-miR-33a-5p hsa-miR-27b-3p hsa-miR-6730-3p hsa-miR-124-3p hsa-miR-335-5p hsa-miR-4682 hsa-miR-155-5p hsa-miR-650
hsa-miR-222-3p hsa-miR-4768-5p hsa-miR-8066 hsa-miR-18a-3p hsa-miR-454-3p hsa-miR-8059 hsa-let-7a-5p hsa-miR-548ah-5p hsa-miR-1296-3p hsa-miR-636 hsa-miR-9-5p hsa-miR-6752-3p hsa-miR-1827 hsa-miR-302c-3p hsa-miR-30c-1-3p hsa-miR-4747-5p hsa-miR-4537 hsa-miR-585-3p hsa-miR-1470 hsa-miR-2467-3p hsa-miR-7106-5p hsa-miR-30b-3p hsa-miR-19a-3p hsa-miR-335-3p hsa-miR-302e
hsa-miR-765 hsa-miR-6754-5p hsa-miR-375-3p hsa-miR-302c-5p hsa-miR-7155-5p hsa-miR-4261 hsa-miR-6827-3p hsa-miR-6772-5p hsa-miR-142-5p hsa-miR-376a-5p hsa-miR-378a-5p hsa-miR-16-5p hsa-miR-5572 hsa-miR-6867-3p hsa-miR-548t-3p hsa-miR-520f-3p hsa-miR-6818-5p hsa-miR-6822-5p hsa-miR-6833-3p hsa-miR-548ap-3p hsa-miR-135a-3p hsa-miR-380-3p hsa-miR-3196 hsa-miR-4323 hsa-miR-4724-5p
hsa-miR-3180-3p hsa-miR-3150b-3p hsa-miR-30e-5p hsa-miR-760 hsa-let-7b-5p hsa-miR-6873-3p hsa-miR-744-5p hsa-miR-188-3p hsa-miR-520h hsa-miR-29b-2-5p hsa-miR-423-3p hsa-miR-759 hsa-miR-6748-3p hsa-miR-200b-3p hsa-miR-454-5p hsa-miR-583 hsa-miR-520c-3p hsa-miR-378f hsa-miR-195-5p hsa-miR-4658 hsa-miR-5681b hsa-miR-548f-3p hsa-miR-203a-5p hsa-miR-7113-3p hsa-miR-378a-3p
hsa-miR-3612 hsa-miR-27a-3p hsa-miR-181c-5p hsa-miR-6785-5p hsa-miR-6828-3p hsa-miR-7152-3p hsa-miR-4268 hsa-miR-8088 hsa-miR-122b-5p hsa-miR-5002-5p hsa-miR-4635 hsa-miR-4287 hsa-miR-30c-5p hsa-miR-6882-5p hsa-miR-1301-3p hsa-miR-6511a-5p hsa-miR-3941 hsa-miR-520e-3p hsa-miR-24-3p hsa-miR-6838-5p hsa-miR-19b-3p
